Set: PMC5987482-12864 2018 4810 MOESM3 ESM.xlsx-Intersection UP-Unnamed 2
Species: Homo sapiens
Database: Enrichr library Rummagene signatures
Study: PMC5987482
Set type: gene sets mined from supplementary tables of open-access papers
Resource: https://rummagene.com/

Labelled up (63):
ADCK1 BRSK1 CCT5 DPF1 E2F8 ENPP6 FGL2 IKZF5 INHBE KCNJ14 KCNQ2 KLB KLF10 LILRA1 LILRA2 LILRA3 LILRA4 LILRA6 LILRB1 LILRB2 LILRB5 LRRC37A LRRC37A2 LRRC37A3 LRRC37B
MAPKAPK3 MINK1 MVK NECTIN4 PAK5 PCDH11X PCDH11Y PCOLCE PLXNC1 POU5F1 POU5F1B PRKCD PSTK PTCH2 RFX1 SIK1 SLC13A4 SLC39A1 SLC45A3 STK10 THEM6 TMEM150A TMEM191B TMEM191C TMPPE
TSPAN2 TVP23A VN1R2 VN1R3 WT1 ZBTB17 ZFHX2 ZNF169 ZNF335 ZNF408 ZNF420 ZNF777 ZP3
